Organism: Homo sapiens
Source: Probes & Drugs

Targets (4):
- RORC (RAR related orphan receptor C): biochemical pActivity 5.15
- GFER (growth factor, augmenter of liver regeneration): biochemical pActivity 5.74
- ALDH1A1 (aldehyde dehydrogenase 1 family member A1): biochemical pActivity 4.4
- APOBEC3G (apolipoprotein B mRNA editing enzyme catalytic subunit 3G): biochemical pActivity 5.36

Compound: Ceefourin 1
